GO term: ribonuclease MRP complex
Species: Candida tropicalis MYA-3404
Database: Gene Ontology annotations
Description: A ribonucleoprotein complex that contains an RNA molecule of the snoRNA family, and cleaves the rRNA precursor as part of rRNA transcript processing. It also has other roles: In S. cerevisiae it is involved in cell cycle-regulated degradation of daughter cell-specific mRNAs, while in mammalian cells it also enters the mitochondria and processes RNAs to create RNA primers for DNA replication.
Identifier: GO:0000172
Synonyms: ribonuclease mitochondrial RNA processing complex; RNase MRP complex
Parent terms: is a sno(s)RNA-containing ribonucleoprotein complex; is a endoribonuclease complex
Aspect: cellular component
Evidence codes: IEA electronic annotation

Genes annotated directly (1):
- POP4 (RNase P/RNase MRP complex subunit): part of, IEA
